PMC10357943__F3
Homo sapiens, Harmonizome dataset PFOCR Pathway Figure Associations 2024

Shining a light on the dark proteome: Non‐canonical open reading frames and their encoded miniproteins as a new frontier in cancer biology (Pathway Figure Optical Character Recognition, )

Study: PMC10357943
Link: https://pfocr.wikipathways.org/figures/PMC10357943__F3.html
Set type: pathway
Association: protein-pathway associations extracted from figures in published literature
Measurement: association by literature curation

Genes (9):
USP28, PDK1, EGFR, AKT3, CIP2A, FBXW7, STAT3, SMIM30, SRC
